Organism: Homo sapiens
Source: Harmonizome dataset DisGeNET Gene-Disease Associations
Set type: disease
Association: gene-disease associations curated from genetic association studies
Measurement: genetic association by data aggregation from genome-wide association and other genetic association studies

Genes (1):
CORIN

Gene list: Preeclampsia
A pregnancy induced hypertensive state that occurs after 20 weeks of gestation characterized by an increase in blood pressure, along with body swelling and proteinuria.. A complication of PREGNANCY, characterized by a complex of symptoms including maternal HYPERTENSION and PROTEINURIA with or without pathological EDEMA. Symptoms may range between mild and severe. Pre-eclampsia usually occurs after the 20th week of gestation, but may develop before this time in the presence of trophoblastic disease. (Experimental Factor Ontology, EFO_0000668)
Link: https://www.disgenet.org/browser/0/1/0/C3281288
